# Proteins Involved in Melanoma

Organism: Homo sapiens
Source: Enrichr library Elsevier Pathway Collection
Set type: genes taking part in a curated pathway
Resource: http://www.transgene.ru/disease-pathways/

Genes (238):
ADAM10 ADAM15 ADAMTS18 AKT1 AKT3 ALCAM AOC3 APAF1 APC APEX1 APP ATF2 BCL2 BCL2L1 BCL2L11 BECN1 BIN1 BIRC5 BIRC7 BMI1 BMP4 BRAF BRMS1 BSG CASP10
CASP8 CCND1 CCR7 CD40 CD44 CD63 CDH1 CDH2 CDH3 CDH5 CDK13 CDK2 CDK4 CDK6 CDKN1A CDKN1B CDKN2A CDKN2B CEACAM1 CIITA CMM CREB1 CSF2 CSPG4 CTLA4
CTNNB1 CTSB CTSD CTSL CXCL12 CXCL8 CXCR2 CXCR3 CXCR4 CYLD DCT DST EDN1 EDN3 EDNRB EFNA1 EFNB2 EGF EGFR EPHA2 ERBB2 ERBB3 ETS1 EZH2 F2R
FABP7 FAP FASLG FGF2 FGFR1 FLT1 FN1 FOS FOXP3 GDF15 GLI1 GNA11 GNAQ GRM1 HGF HHAT HIF1A HNRNPK HPSE HRAS HSP90AA1 HSPB8 ID1 IDH1 IGF1
IGF1R IGF2BP3 IGFBP3 IL10 IL2 IL24 IL6 ILK ING1 ING3 ING4 INS ITGA10 ITGB1 ITGB3 KDM5B KDR KIDINS220 KISS1 KIT KITLG KRAS L1CAM LEP LGALS3
LGALS9 LLGL1 MAGEA3 MAP2 MAPK1 MAPK8 MC1R MCAM MCL1 MDM2 MELTF MET MIF MIR182 MIR221 MIR29C MITF MLANA MMP1 MMP19 MMP2 MMP3 MMP9 MTOR MYB
MYC NEDD9 NFKB1 NGFR NODAL NOS1 NOS2 NOTCH1 NPNT NRAS PAK1 PALB2 PDGFRA PDPK1 PEBP1 PGF PHLDA1 PIAS3 PLAU PLAUR PLXNB1 PMEL POSTN POU3F2 PPARG
PRKCA PRKCB PTEN PTGS2 PTK2 PTN RAC1 RAF1 RASSF1 RB1 RELA RET RHOA RHOC ROR2 RUNX3 SCN8A SDCBP SELP SERPINB5 SERPINF1 SFN SKP2 SMARCA4 SOCS1
SOCS3 SOD2 SOX10 SOX4 SOX9 SPARC SPP1 SRC STAT1 STAT3 SYK TBX2 TBX3 TERT TFAP2A TGFB2 TGFB3 TIMP3 TLR2 TNC TNFRSF9 TNFSF10 TP53 TP73 TRPM1
TXNIP TYR TYRO3 TYRP1 VCAM1 VCAN VDR VEGFA VEGFC WNT5A WT1 XIAP XPC
